Transcription factor: HNF4G (hepatocyte nuclear factor 4 gamma)
Species: Homo sapiens
Database: ChEA3 tissue library, upper GI
Content: genes co-expressed with the factor in samples of this tissue

Co-expressed genes (300):
VIL1, RP11-95P9.1, NRIP3, IL17B, ANKDD1B, MVB12A, RP11-757C15.4, FOS, RP11-613F7.1, KRT8P51, MYO1A, CDH17, MSX2, ATAD2B, AP000866.1, PGAM1P5, GFM2, STARD10, PRX, CTD-2369P2.12, KIF12, RP11-57C13.5, ZNF559-ZNF177, FTH1P3, DZIP1L,
OTUD1, MEP1A, RP11-112N19.2, ENPP7P10, ISX, IER5, BTNL3, PTMAP8, CLCA1, MOGAT2, MUC3A, RPUSD2, HSPA1A, RPL12P8, DMBT1, SI, PDX1, BEST4, ZKSCAN8, CDHR5, DDC, RPL32P34, GATM, SNX24, RP11-501M7.1,
NKX6-3, KIF19, CCN2, EFNB3, DNAI1, MEF2B, IL17RD, LRRC10B, UNC5CL, GAS1, SOX5P1, RP11-538P18.1, FAM133CP, APOC3, ENPP7, RP11-1267H10.4, CLDN2, ACOX3, APOA4, PPIAL4F, DRD2, RADIL, GFPT1, EPCAM, TSPAN8,
TMEM231, RP11-365H23.1, CHD1, AKAP7, SPATA6, RPS12P23, CPHL1P, EGLN1, SINHCAFP1, OTC, TECPR1, CGN, PPP1R8, RP11-454H13.1, SLC33A2, RGS22, HYPK, SLC39A5, CASP14, RPS17P2, GPC4, GJB1, GCNT1, GIPR, CDK20,
NOL8, GATAD2B, HDAC6, GPA33, C2orf72, FUT8, GIP, RP11-288G3.3, RLN2, ROR1, CFAP96, OR2A9P, RSPH10B, RP11-261C10.7, CITED2, CFTR, ACE2, RPL29P2, SNX14, RP11-161H23.8, FAN1, PSENEN, UGT2A3, MTTP, MSANTD2,
ELOCP33, FABP1, AGPAT1, PRR15L, MUC13, PLA2G12B, RFTN1P1, LAGE3P1, CREB3, PHF21A, PPP1R9A, ZBBX, CES4A, RP11-229A12.2, FOXJ1, CD55, RP11-481N16.1, TMC4, RBP2, RP11-175P19.2, C11orf52, SLC7A2, TMEM174, PPARG, KCNK16,
SCGB3A2, HSPE1P25, AC026348.1, PDCL3P4, APOA1, AC097523.1, TMEM190, ANPEP, CHST3, ZNF859P, DIP2B, PSTK, RGPD2, CCDC17, NR1I2, NR1H4, ICOSLG, CIB4, ETNK1, NPM1P52, ZSCAN1, NHERF4, RPL23AP65, RPL23AP57, AC009245.3,
DIO1, CEBPA, LRRIQ1, SLC6A19, TTC23L, COL24A1, KLC4, NOA1, PTTG2, SESN1, LGALS2, AC008264.4, MXD4, ING1, ALG1L1P, COA5, AGR2, ALDOB, HEATR5B, KATNBL1P6, DNAH7, MAP6D1, MTMR14, ZNF449, UPF3AP2,
ARMC3, ERLIN1, H2AC18, RP11-21M7.2, EPB41L4B, MYLIP, HLA-H, AQP12B, ADGB, ERICH4, CFAP47, TAF7, H2BC8, NR1H3, CDKAL1, DNAAF1, CD164L2, EFHC1, RP11-175B9.2, ZNF354A, COQ4, HYDIN, TSLIG1, ADH1C, MAMDC4,
RP11-558O12.1, POC1B, HMGCS2, SLC2A2, SLC44A4, RP11-159H22.1, CNNM3, TMEM156, RPSAP9, IFT70A, ZSCAN29, RP11-697E2.6, ABCG5, VWA5B1, SRGAP2D, DMAP1, ALPI, AC105402.3, AC013399.3, AADAC, ZNF318, TTC6, DLEC1, SNX7, SEC24A,
DNAH10, GDF6, RPS3AP22, NPHP3-ACAD11, CLHC1, CLMN, NEK5, LRRC71, RPS3AP43, TRPC5, CLINT1, TM7SF2, CLXN, RSPH9, SLC4A4, CFAP91, GLA, PSORS1C1, SPAG1, CYP27C1, NELFA, H2BW2, ERN2, AC006539.2, GALNT7,
ANKRD66, DNAH9, PTRH1, TMEM82, CFAP44, TSPAN3, RPL19P18, MS4A8, TPT1P10, PGGT1B, CNGA3, RP1, FXYD3, GOLM1, SOAT2, C11orf16, DYNC2H1, FAM47E, AHCYL1, CTD-2396E7.7, FBXL6, MYO7B, AHR, CD164, FAM86JP
